# Mitochondrial LC-Fatty Acid Beta-Oxidation

Organism: Mus musculus
Source: miEAA, miRPathDB WikiPathways mature

microRNAs (4):
- mmu-miR-669a-5p
- mmu-miR-669f-5p
- mmu-miR-669l-5p
- mmu-miR-669p-5p
